Organism: Homo sapiens
Source: Probes & Drugs

Targets (9):
- ERBB4 (erb-b2 receptor tyrosine kinase 4): covalent; biochemical pActivity 6.62
- ITK (IL2 inducible T cell kinase): covalent; biochemical pActivity 7.06
- JAK2 (Janus kinase 2): covalent
- BMX (BMX non-receptor tyrosine kinase): covalent; biochemical pActivity 7.89
- LCK (LCK proto-oncogene, Src family tyrosine kinase): covalent
- TXK (TXK tyrosine kinase): biochemical pActivity 7.58
- JAK3 (Janus kinase 3): covalent; biochemical pActivity 7.55
- BTK (Bruton tyrosine kinase): covalent; biochemical pActivity 9.42; cellular pActivity 8.04
- TEC (tec protein tyrosine kinase): biochemical pActivity 8.19

Compound: PD135394
